GO term: generation of precursor metabolites and energy
Species: Schizosaccharomyces pombe
Database: Gene Ontology annotations
Description: The chemical reactions and pathways resulting in the formation of precursor metabolites, substances from which energy is derived, and any process involved in the liberation of energy from these substances.
Identifier: GO:0006091
Parent terms: is a metabolic process
Child terms with annotated genes: glycolytic process (13); NADPH regeneration (12); pentose-phosphate shunt, non-oxidative branch (5); energy derivation by oxidation of organic compounds (107); electron transport chain (31)
Aspect: biological process
Evidence codes: IEA electronic annotation; NAS non-traceable author statement

Genes annotated directly (3):
- pyr1 (pyruvate carboxylase Pyr1): involved in, NAS
- kgd1 (alpha-ketoglutarate dehydrogenase): involved in, IEA
- pdb1 (pyruvate dehydrogenase e1 component beta subunit Pdb1): involved in, IEA

Further genes annotated to more specific terms (117):
aco1, aco2, adh1, adh4, atd1, atg12, atg1801, atg1802, atg1803, atg2, atg3, atp1, atp14, atp15, atp16, atp17, atp18, atp19, atp2, atp20, atp3, atp4, atp5, atp6, atp7,
atp8, atp9, cir2, cit1, cob1, coq10, cox1, cox12, cox13, cox2, cox3, cox4, cox5, cox6, cox7, cox8, cox9, cyc1, cyt1, dak1, dak2, dld1, emi5, eno101, eno102,
erv1, etp1, fba1, fum1, fyu1, gcd1, gld1, gnd1, gpd3, gpm1, hxk1, hxk2, idh1, idh2, idn1, idp1, inh1, kgd2, kgd4, lat1, lsc2, mdh1, meu17, nde1, ndi1,
nrf1, pda1, pdc101, pdc102, pdc201, pdc202, pdx1, pfk1, pgi1, pgk1, pgl1, pkp1, ppx1, pyk1, qcr10, qcr2, qcr6, qcr7, qcr8, qcr9, rbk1, rip1, rki1, rpe1, sdh1,
sdh2, sdh3, SPOM_SPAC10F6.17C, SPOM_SPAC16E8.17C, SPOM_SPAC3C7.13C, SPOM_SPBC713.07C, SPOM_SPCC1840.07C, tal1, tdh1, tim11, tim18, tkt1, tpi1, ugp1, vtc2, vtc4, zwf1
